pyrimidine deoxyribonucleotide catabolic process
Homo sapiens, Harmonizome dataset GO Biological Process Annotations 2023

The chemical reactions and pathways resulting in the breakdown of a pyrimidine deoxyribonucleotide, a compound consisting of nucleoside (a pyrimidine base linked to a deoxyribose sugar) esterified with a phosphate group at either the 3' or 5'-hydroxyl group of the sugar. (Gene Ontology, GO_0009223)

Link: http://amigo.geneontology.org/amigo/term/GO_0009223
Set type: biological process
Association: gene-biological process associations from curated gene annotations
Measurement: association by literature curation

Genes (13):
- NEIL2 (nei like DNA glycosylase 2)
- NEIL1 (nei like DNA glycosylase 1)
- MBD4 (methyl-CpG binding domain 4, DNA glycosylase)
- NT5M (5',3'-nucleotidase, mitochondrial)
- TDG (thymine DNA glycosylase)
- NT5C (5', 3'-nucleotidase, cytosolic)
- NTHL1 (nth like DNA glycosylase 1)
- SMUG1 (single-strand-selective monofunctional uracil-DNA glycosylase 1)
- UPP2 (uridine phosphorylase 2)
- UNG (uracil DNA glycosylase)
- DUT (deoxyuridine triphosphatase)
- OGG1 (8-oxoguanine DNA glycosylase)
- DCTPP1 (dCTP pyrophosphatase 1)
